mirror movements 2
Rattus norvegicus, Rat Genome Database disease ontology annotations

A congenital mirror movement disorder that has material basis in heterozygous mutation in the RAD51 gene on chromosome 15q15.

Identifier: DOID:0070637
Synonyms: MRMV2
Parent terms: is a autosomal dominant disease; is a congenital mirror movement disorder; is a Dyskinesias
Evidence codes: ISO sequence orthology

Genes annotated directly (1):
- Rad51 (RAD51 recombinase): ISO from OMIM; ISO from ClinVar PMID:21242494
